Organism: Canis lupus familiaris
Source: Gene Ontology annotations
Aspect: biological process
Evidence codes: IBA biological aspect of ancestor; IEA electronic annotation

Genes annotated directly (4):
- ADM (adrenomedullin): involved in, IBA
- ADM2 (adrenomedullin 2): involved in, IBA
- ADM5 (adrenomedullin 5 (putative)): involved in, IBA
- TRPV5 (transient receptor potential cation channel subfamily V member 5): involved in, IEA

Further genes annotated to more specific terms (2):
- ADCY6 (adenylate cyclase 6)
- INPP5K (inositol polyphosphate-5-phosphatase K)

GO term: regulation of urine volume
Any process that modulates the amount of urine excreted from the body over a unit of time.
Identifier: GO:0035809
Synonyms: regulation of urinary volume; regulation of urine flow
Parent terms: is a renal system process; is a regulation of body fluid levels
Child terms with annotated genes: positive regulation of urine volume (1); negative regulation of urine volume (1)
